Organism: Homo sapiens
Source: Harmonizome dataset GeneRIF Biological Term Annotations
Set type: biological term
Association: gene-biological term associations from literature-supported statements describing functions of genes
Measurement: association by literature curation

Genes (38):
- TLR9 (toll like receptor 9)
- HSP90AA1 (heat shock protein 90 alpha family class A member 1)
- SERF1A (small EDRK-rich factor 1A)
- F5 (coagulation factor V)
- NAA60 (N-alpha-acetyltransferase 60, NatF catalytic subunit)
- SKOR2 (SKI family transcriptional corepressor 2)
- PRKAA2 (protein kinase AMP-activated catalytic subunit alpha 2)
- EPM2A (EPM2A glucan phosphatase, laforin)
- MCPH1 (microcephalin 1)
- MTTP (microsomal triglyceride transfer protein)
- SFTPD (surfactant protein D)
- AOX2P (aldehyde oxidase 2, pseudogene)
- TLR2 (toll like receptor 2)
- DNAAF5 (dynein axonemal assembly factor 5)
- SDC1 (syndecan 1)
- APP (amyloid beta precursor protein)
- H19 (H19 imprinted maternally expressed transcript)
- SIRT1 (sirtuin 1)
- PIKFYVE (phosphoinositide kinase, FYVE-type zinc finger containing)
- CYP51A1 (cytochrome P450 family 51 subfamily A member 1)
- CDC42 (cell division cycle 42)
- RNASE8 (ribonuclease A family member 8)
- NEDD8 (NEDD8 ubiquitin like modifier)
- MAP6 (microtubule associated protein 6)
- AICDA (activation induced cytidine deaminase)
- PTPN1 (protein tyrosine phosphatase non-receptor type 1)
- MRE11 (MRE11 double strand break repair nuclease)
- BRCA2 (BRCA2 DNA repair associated)
- FGFR3 (fibroblast growth factor receptor 3)
- CBX5 (chromobox 5)
- CTC1 (CST telomere replication complex component 1)
- MARS2 (methionyl-tRNA synthetase 2, mitochondrial)
- RAD50 (RAD50 double strand break repair protein)
- SIRT3 (sirtuin 3)
- SOD1 (superoxide dismutase 1)
- AKR1C2 (aldo-keto reductase family 1 member C2)
- FUS (FUS DNA/RNA binding protein)
- NFE2L2 (NFE2 like bZIP transcription factor 2)

Gene list: organisms
